Signature: Lymphoma_Cole04_23genes
Species: Homo sapiens
Database: GeneSigDB
Description: Table 4. Detection of AML class predictor genes aAccession numbers for predictor genes from the HuFL array used by Golub  et al. (17) were matched to the U95Av2 array
Tissue: Lymphoma
Study organism: Human
Platform: affy_HG-U95Av2
Source paper: PMID 15205470, Table41

Genes (23):
ATP6V0C AZU1 CAT CD33 CFD CLEC11A CLEC2B CST3 CTSD CXCL8 FAH HOXA9 KCTD7 LEPR LTC4S LYN MCL1 NFKBIA PPIF SQSTM1 SRGN STOM ZYX
